P12.aaa
Caenorhabditis elegans, WormBase anatomy annotations

post-embryonic cell of pedigree P12.aaa

Identifier: WBbt:0007231
Parent terms: is a post-embryonic cell

Genes expressed here (2):
- egl-5 (Homeobox protein egl-5): WBPaper00003426
- pag-3 (Zinc finger protein GFI1 homolog pag-3): WBPaper00002800; WBPaper00005229
